# Rex iModulon

Organism: Bacillus subtilis 168
Source: iModulonDB, dataset modulome
Method: independent component analysis of an RNA expression compendium
Expression variance explained: 0.41%

Member genes:
- ldh (BSU_03050): L-lactate dehydrogenase [Energy production and conversion]
- lctP (BSU_03060): L-lactate permease [Energy production and conversion]
- ywcJ (BSU_38060): unknown [Inorganic ion transport and metabolism]
- cydD (BSU_38730): ABC transporter  (ATP-binding protein) [Defense mechanisms]
- cydC (BSU_38740): [SW|ABC transporter]  (ATP-binding protein) [Defense mechanisms]
- cydB (BSU_38750): cytochrome bd ubiquinol oxidase (subunit II), high affinity terminal oxidase [Energy production and conversion]
- cydA (BSU_38760): cytochrome bd ubiquinol oxidase (subunit I), high affinity terminal oxidase

Regulator: Rex
Category: Misc. Metabolism
Overlap with the known regulon: precision 100%, recall 58%
